Organism: Canis lupus familiaris
Source: Gene Ontology annotations
Aspect: molecular function
Evidence codes: IBA biological aspect of ancestor; IEA electronic annotation

Genes annotated directly (3):
- DGUOK: enables, IBA
- TK2: enables, IEA; IBA
- DCK: enables, IEA; IBA

GO term: deoxycytidine kinase activity
Catalysis of the reaction: NTP + deoxycytidine = NDP + CMP.
Identifier: GO:0004137
Parent terms: is a deoxynucleoside kinase activity
